Relations of Homo sapiens SAT2 in curated interaction databases, through Pathway Commons

SAT2 interacts with C1QBP (IntAct/BioGRID) [PMID 30021884]; ELOC (BioGRID) [PMID 17558023]; H1-2 (IntAct/BioGRID) [PMID 24981860]; HIF1A (BioGRID) [PMID 17558023]; HNF4A (BIND) [PMID 14988562]; KAT2B (BIND/BioGRID) [PMID 15604093]; NDUFA10 (IntAct/BioGRID) [PMID 30021884]; NLRP12 (IntAct) [PMID 32226298]; NRBP1 (BioGRID) [PMID 33961781]; PANK2 (IntAct/BioGRID) [PMID 28514442, 33961781]; POTEF (BioGRID) [PMID 33961781]; PPIL1 (BioGRID) [PMID 33961781]; RYBP (IntAct/BioGRID) [PMID 24981860]; SAT1 (IntAct/BioGRID/HPRD) [PMID 16189514, 31515488, 32296183, 33961781]; SMC1A (IntAct/BioGRID) [PMID 30021884]; SMR3B (IntAct/BioGRID) [PMID 24981860]; TGFBR1 (BIND/HPRD) [PMID 15761153]; VHL (BioGRID) [PMID 17558023].